# negative regulation of myeloid cell differentiation

Organism: Homo sapiens
Source: Harmonizome dataset GO Biological Process Annotations 2015
Set type: biological process

Any process that stops, prevents, or reduces the frequency, rate or extent of myeloid cell differentiation. (Gene Ontology, GO_0045638)

Genes (64):
- PTK2B (protein tyrosine kinase 2 beta)
- STAT5B (signal transducer and activator of transcription 5B)
- RBM15 (RNA binding motif protein 15)
- CCL3 (C-C motif chemokine ligand 3)
- PTPN2 (protein tyrosine phosphatase non-receptor type 2)
- CARTPT (CART prepropeptide)
- SKIC8 (SKI8 subunit of superkiller complex)
- HOXB8 (homeobox B8)
- NFKBIA (NFKB inhibitor alpha)
- THOC5 (THO complex subunit 5)
- PIK3R1 (phosphoinositide-3-kinase regulatory subunit 1)
- LMO2 (LIM domain only 2)
- HMGB3 (high mobility group box 3)
- CTNNB1 (catenin beta 1)
- PAF1 (PAF1 component of Paf1/RNA polymerase II complex)
- LYN (LYN proto-oncogene, Src family tyrosine kinase)
- ADIPOQ (adiponectin, C1Q and collagen domain containing)
- DLL1 (delta like canonical Notch ligand 1)
- LDB1 (LIM domain binding 1)
- ZNF675 (zinc finger protein 675)
- FSTL3 (follistatin like 3)
- LEO1 (LEO1 component of Paf1/RNA polymerase II complex)
- APCS (amyloid P component, serum)
- PRMT1 (protein arginine methyltransferase 1)
- STAT5A (signal transducer and activator of transcription 5A)
- ZFPM1 (zinc finger protein, FOG family member 1)
- GATA2 (GATA binding protein 2)
- PF4 (platelet factor 4)
- HOXA5 (homeobox A5)
- CDK6 (cyclin dependent kinase 6)
- MEIS1 (Meis homeobox 1)
- IL4 (interleukin 4)
- MAFB (MAF bZIP transcription factor B)
- TLR3 (toll like receptor 3)
- KLF13 (KLF transcription factor 13)
- LILRB4 (leukocyte immunoglobulin like receptor B4)
- C1QC (complement C1q C chain)
- INPP4B (inositol polyphosphate-4-phosphatase type II B)
- ZFP36 (ZFP36 zinc finger CCCH-type)
- MYC (MYC proto-oncogene, bHLH transcription factor)
- GPR55 (G protein-coupled receptor 55)
- NF1 (neurofibromin 1)
- INHA (inhibin subunit alpha)
- HOXA9 (homeobox A9)
- LOC102725035 (leukocyte immunoglobulin-like receptor subfamily B member 3)
- SFRP1 (secreted frizzled related protein 1)
- GABPA (GA binding protein transcription factor subunit alpha)
- ZBTB16 (zinc finger and BTB domain containing 16)
- CDC73 (cell division cycle 73)
- INHBA (inhibin subunit beta A)
- CTR9 (CTR9 component of Paf1/RNA polymerase II complex)
- RARA (retinoic acid receptor alpha)
- TOB2 (transducer of ERBB2, 2)
- LILRB1 (leukocyte immunoglobulin like receptor B1)
- HOXA7 (homeobox A7)
- MEIS2 (Meis homeobox 2)
- TWIST2 (twist family bHLH transcription factor 2)
- TLR4 (toll like receptor 4)
- CIB1 (calcium and integrin binding 1)
- LTF (lactotransferrin)
- LRRC17 (leucine rich repeat containing 17)
- ZBTB46 (zinc finger and BTB domain containing 46)
- GPR68 (G protein-coupled receptor 68)
- CUL4A (cullin 4A)

Link: http://amigo.geneontology.org/amigo/term/GO:0045638
